# mmu-miR-669h-5p

Organism: Mus musculus
Source: DIANA-TarBase v9

Targets supported by HITS-CLIP (2):
- Capza2 (capping actin protein of muscle Z-line subunit alpha 2)
- Dnajc16 (DnaJ heat shock protein family (Hsp40) member C16)
